GO term: dynein intermediate chain binding
Species: Danio rerio
Database: Gene Ontology annotations
Description: Binding to an intermediate chain of the dynein complex.
Identifier: GO:0045505
Parent terms: is a protein binding
Aspect: molecular function
Evidence codes: IBA biological aspect of ancestor; IEA electronic annotation

Genes annotated directly (2):
- dnah1 (dynein, axonemal, heavy chain 1): enables, IEA; IBA
- dnah10 (dynein axonemal heavy chain 10): enables, IEA; IBA

Genes annotated directly: enables, IEA (12):
dnah5 dnah12 si:dkey-233k19.3 dnhd1 dnah6 dnah9 dnah9l dnah3 dnah7 dnah2 dync2h1 dnah5l

Genes annotated directly: enables, IBA (4):
bicd1a, dynlt1b, dynlt2b, dynlt5
